Set: atp1a4
Organism: Homo sapiens
Source: Harmonizome dataset GeneRIF Biological Term Annotations
Set type: biological term
Association: gene-biological term associations from literature-supported statements describing functions of genes
Measurement: association by literature curation
ATPase, Na+/K+ transporting, alpha 4 polypeptide. The protein encoded by this gene belongs to the family of P-type cation transport ATPases, and to the subfamily of Na+/K+ -ATPases. Na+/K+ -ATPase is an integral membrane protein responsible for establishing and maintaining the electrochemical gradients of Na and K ions across the plasma membrane. These gradients are essential for osmoregulation, for sodium-coupled transport of a variety of organic and inorganic molecules, and for electrical excitability of nerve and muscle. This enzyme is composed of two subunits, a large catalytic subunit (alpha) and a smaller glycoprotein subunit (beta). The catalytic subunit of Na+/K+ -ATPase is encoded by multiple genes. This gene encodes an alpha 4 subunit. Alternatively spliced transcript variants encoding different isoforms have been identified. [provided by RefSeq, Jul 2008] (NCBI Entrez Gene Database, 480)

Genes (3):
CREM, ATP1A3, ATP1A4
